nuclear export: delayed
Saccharomyces cerevisiae S288C, Saccharomyces Genome Database phenotype annotations

Export of proteins or RNAs from the nucleus.

Genes whose perturbation gives this phenotype (1):
- WHI5 (transcriptional repressor WHI5): unspecified, classical genetics, a mutant lacking seven G1 phase phosphorylation sites shows an ~12 min delay in nuclear export relat PMID:38749424
